Transcription factor: SKOR2 (SKI family transcriptional corepressor 2)
Species: Homo sapiens
Database: ChEA3 tissue library, adipose
Content: genes co-expressed with the factor in samples of this tissue

Co-expressed genes (300):
ZIC5, H4C12, RP11-452K12.6, RP11-181C21.4, ACTG1P18, RP4-756H11.4, RP11-727F15.14, MTND6P18, FUT5, TCF21, RP11-494K3.2, RP1-72E17.2, OR11M1P, GGN, CLDN19, RP11-512N21.1, AP004290.1, RP11-64B16.2, LAMA1, RP11-9M16.3, NFASC, MUSK, RP11-397G5.2, PTPRN, TFAP2E,
AC067945.3, BARX1, OR10J8P, CIMAP1A, AC138744.2, GPR78, FRG2B, PAPPA, FDPSP3, AC006355.3, KCNK1, ITPRIP, SP8, GDF15, NKX3-2, RP3-431A14.4, FCF1P5, SLC10A1, ART1, MYO1E, ZNF516, NDUFA3P3, TGIF2P1, RIMBP3, PTGES,
CDHR5, ADRA2C, CLIP2, KRT8P9, A3GALT2, ENTPD7, CSMD2, ZFHX3, RP11-62C3.10, TULP2, MTATP6P15, VWCE, RNF225, GAPDHP55, GPR150, THBS2, RP11-462D18.2, DYNLT4, RP11-430G17.1, CPZ, BRD7P4, CHST7, AC090625.1, RP11-779O18.2, SLC25A39P1,
CRLF1, AHNAK2, PLSCR2, IGFALS, PPP1R15A, MMP2, WIPI1, KLHL26, RP13-39P12.2, NAV2, CFL1P8, BICD1P1, MELTF, GHSR, CSNK1G2P1, RPS16P5, GOLGA2P4, CASTOR2, B3GNT4, URB1, S1PR2, TCAF1P1, ICAM4, PGAM5P1, SLC7A5P2,
ATP8B2, TNS4, GADD45A, MMP14, RP11-1167A19.6, OR2H2, SH3PXD2B, RP11-384A12.1, TMEM92, DLG5, FER1L4, NPC1, KDM5B, CTB-75G16.1, ZNF526, SLC7A14, DKK1, IER5L, SRRM3, CPT1C, ZNF8-ERVK3-1, PANX2, TVP23CP1, SNX32, AC004945.1,
DDI1, TCF3P1, OR55B1P, NFATC4, OR2H5P, USP35, QPCTL, ASIC4, COL20A1, RP11-235E17.2, FABP2, PRSS53, PRR5-ARHGAP8, PLEKHG7, FTH1P1, CTD-2381F24.1, RP11-95P9.1, CTC-507E2.2, RPL13AP, PRKCG, NAV3, GOLGA3, LAMA2, AC012066.1, ALOX15B,
KRT18P22, CPLX4, RP3-477O4.5, ADM, ADGRV1, FGF7, BANF1P1, KCNK6, DEPTOR, SLC2A10, IL31, VASN, RPL7AP65, RP11-556O9.3, POU4F2, RP11-480I12.2, RP11-21M7.2, DNM1P47, AC005077.8, C20orf144, ITGB3, GTF3AP2, SLC22A13, OR1L4, RP11-648L3.1,
PPP1R37, ABL2, ZMAT5, CRISPLD2, MAP1A, ADGRF3, MTCL1, RP1-305G21.1, NMRK2, GCN1, MTR, PDPN, RP11-100E13.3, RP11-383J24.2, P3H4, AURKAP1, TIGD5, RP11-28B23.1, CTH, KCNJ14, CNGA3, MTCO3P15, DNAJC1, SNRPCP19, RP11-722G7.1,
RP11-81B10.2, B3GNT9, FNDC7, UBE2D3P3, FAT3, RUNX2, RP11-680G24.4, C17orf78, TGIF1, WEE1, RP11-85D18.1, PLA2G10, MRPL49P1, TMEM59L, SRP68P2, LAGE3P1, BCL9P1, KCNH6, MTCO1P55, SLC34A3, ZSCAN22, PABPC1P11, EEF1GP6, AC009014.3, RPS11P5,
SMIM43, PTCHD4, FAM216B, TUT7, RP11-339B21.8, HAGHL, SHC3, BNIPL, PAMR1, DYRK3, AC017104.4, ELL2, NALCN, ADAMTS2, PHB2P1, BBC3, GLIS3, JMJD6, OR6P1, NECAP1P2, PLK3, KLF2P2, APBA3, C20orf173, KCNE4,
UBE2CP1, KRT8P22, LEKR1, ZSWIM4, AK6P1, RAP2CP1, PCDHGA8, OR11H13P, CFAP100, CFL1P3, C1orf94, PTK7, TAFA2, CACNA1G, AMD1P4, RP11-159H10.1, KIAA0513, FUT8, ISL2, BRINP1, ARFGAP1, KCNJ12, OPN1MW3, PPP1R27, XYLT2,
RP11-417J1.3, AKR7A2P1, CEP295NL, MTND1P10, ZNF619P1, ZNF859P, FOSL1P1, OR2AF1P, STC2, SYNGR4, GNG3, OR5B21, UBE2DNL, HS3ST4, TPGS1, OR1D2, HLX, LIMS3, SPMIP5, TRIO, DPRXP1, FUT2, RP11-25P11.2, GGT2P, EPG5
